Organism: Homo sapiens
Source: Enrichr library Azimuth 2023
Set type: marker genes of a cell type
Resource: https://azimuth.hubmapconsortium.org/

Genes (9):
- CADM2 (cell adhesion molecule 2)
- CYP27C1 (cytochrome P450 family 27 subfamily C member 1)
- GINS3 (GINS complex subunit 3)
- KIRREL3 (kirre like nephrin family adhesion molecule 3)
- NCAM1 (neural cell adhesion molecule 1)
- NRXN1 (neurexin 1)
- PRIMA1 (proline rich membrane anchor 1)
- SCN7A (sodium voltage-gated channel alpha subunit 7)
- ZNF536 (zinc finger protein 536)

Gene set: Kidney-L2-Schwann / Neural
